Organism: Homo sapiens
Source: Enrichr library Rummagene signatures
Set type: gene sets mined from supplementary tables of open-access papers
Resource: https://rummagene.com/

Labelled down (112):
CHD6, MSH3, UBE2Q2, TDRD5, POLD1, RNF111, LRBA, HUWE1, DDHD1, LRPPRC, MAN1A2, CTNNA1, LZIC, STRN, URI1, UBQLN1, FOXK2, MCM4, GDI2, ELMOD3, STIL, HOOK3, TMC5, SNX13, RPS6KC1,
SMG1, DCUN1D4, STAG1, RNF168, DOCK1, CPSF6, PDPK1, SLC4A7, HERC4, HNRNPA1, ZBTB11, WDR27, PDPK2P, CCNB1, ATG7, PSME3IP1, PGGT1B, SPATA7, ZMYM1, RILPL1, FAM13B, SPIN1, SENP6, ZSWIM6, PTPN4,
PHLDB2, KDM1A, KPNB1, MED13, TBCD, TOP2A, PER2, FBXL17, AKAP13, UXS1, BMS1, NCOR1, ARHGAP35, DST, PCCA, LPAR1, UPF2, PNN, CARNMT1, FBXW4, SMAD2, XPO1, HNRNPA1L3, RBL1, MPHOSPH9,
MAP2K4, DLG1, AGTPBP1, TIMM23B, MKLN1, ITCH, KANSL1, ATG2B, RBM39, MYPN, TBC1D5, SETD2, TUT4, CSPP1, PPFIA1, UGGT2, SCAMP1, TIMM23, ACTN1, EPDR1, ERI3, AKAP7, ELP3, ERC1, CCDC91,
IPO9, HNRNPA1L2, AGAP1, OXR1, DENR, SKA3, CEP85, CEP350, RNF169, STK39, ATR, PTBP2

Set: PMC8863882-41419 2022 4627 MOESM8 ESM.xlsx-S-table7-down FaDu-DDP Vs FaDu-GeneName
Study: PMC8863882
